Rheumatoid Arthritis, Systemic Juvenile
Homo sapiens, DisGeNET, all sources

UMLS: C1858558
Class: Disease or Syndrome

Score 0.3 or more (3):
- IL6 (interleukin 6)
- MIF (macrophage migration inhibitory factor)
- LACC1 (laccase domain multifunctional purine nucleosidase 1)

Score 0.1 to 0.3 (27):
- FAS (Fas cell surface death receptor)
- ZFP36L1 (ZFP36 like 1 zinc finger CCCH-type)
- RUNX1 (RUNX family transcription factor 1)
- CCR3 (C-C motif chemokine receptor 3)
- IL2RA (interleukin 2 receptor subunit alpha)
- IL2RB (interleukin 2 receptor subunit beta)
- IL6R (interleukin 6 receptor)
- LNPEP (leucyl and cystinyl aminopeptidase)
- LTBR (lymphotoxin beta receptor)
- PTPN2 (protein tyrosine phosphatase non-receptor type 2)
- ATXN2 (ataxin 2)
- STAT1 (signal transducer and activator of transcription 1)
- STAT4 (signal transducer and activator of transcription 4)
- TYK2 (tyrosine kinase 2)
- UBE2L3 (ubiquitin conjugating enzyme E2 L3)
- HDAC9 (histone deacetylase 9)
- TIMMDC1 (translocase of inner mitochondrial membrane domain containing 1)
- COG6 (component of oligomeric golgi complex 6)
- ANKRD55 (ankyrin repeat domain 55)
- PRR5L (proline rich 5 like)
- RMI2 (RecQ mediated genome instability 2)
- LINC01104 (long independently transcribed non-coding RNA 1104)
- PRICKLE2 (prickle planar cell polarity protein 2)
- ZBTB7C (zinc finger and BTB domain containing 7C)
- JAZF1 (JAZF zinc finger 1)
- CARINH (colitis associated IRF1 antisense regulator of intestinal homeostasis)
- LINC02341 (long independently transcribed non-coding RNA 2341)
